# molybdopterin adenylyltransferase complex

Organism: Escherichia coli K-12
Source: Gene Ontology annotations
Aspect: cellular component
Evidence codes: IBA biological aspect of ancestor; IPI physical interaction

A heterotetrameric protein complex which adenylates two molecules of the sulfur carrier subunit of the molybdopterin cofactor synthase using ATP as part of molybdopterin cofactor (Moco) biosynthesis. In E. coli the subunits are MoeB and MoaD; in human the subunits are MOCS3 and MOCS2A. Moco biosynthesis and its constituent molecules are evolutionarily conserved.

Genes annotated directly (2):
- moaD (molybdopterin synthase sulfur carrier subunit): part of, IPI PMID:11713534; IBA
- moeB (molybdopterin-synthase adenylyltransferase): part of, IPI PMID:11713534

Identifier: GO:1990133
Synonyms: molybdopterin cofactor (Moco) biosynthesis adenylyltransferase complex; MPT adenylyltransferase complex
Parent terms: is a adenylyltransferase complex; part of cytosol
